# siroheme biosynthetic process

Organism: Candida dubliniensis CD36
Source: Gene Ontology annotations
Aspect: biological process
Evidence codes: IEA electronic annotation

The chemical reactions and pathways resulting in the formation of siroheme, a tetrahydroporphyrin with adjacent, reduced pyrrole rings.

Genes annotated directly (1):
- CD36_17440 (putative SUMT): acts upstream of or within, IEA

Identifier: GO:0019354
Synonyms: sirohaem biosynthesis; sirohaem biosynthetic process; siroheme anabolism; siroheme biosynthesis; siroheme formation; siroheme synthesis
Parent terms: is a heme biosynthetic process
